Compounds and their targets, DGIdb
Organism: Homo sapiens
Each line gives the genes, then the name.

IL18R1 (agonist; ChEMBL); IL18RAP (agonist; ChEMBL); IL18 (TTD) -> IBOCTADEKIN
IL1A (TTD) -> MABP1
IL1A (TTD) -> K-832
IL1A (inhibitor; ChEMBL, TTD) -> BERMEKIMAB
IL1B (NCI) -> POLYVALENT VACCINE
IL1B (NCI) -> PENTAMIDINE
IL1B (NCI); B2M (NCI); BDNF (NCI) -> THYROGLOBULIN
IL1B (NCI); TNFSF13B (NCI); PDHX (NCI) -> AUTOANTIGEN
IL1B (TTD) -> TT-301
IL1B (TTD) -> CYT-013-IL1bQb
IL1B (TTD) -> GLUCOSAMINE
IL1B (TTD) -> LY-2189102
IL1B (TdgClinicalTrial) -> CYT013-IL1BQB
IL1B (immunotherapy, inhibitor; ChEMBL, MyCancerGenome, TEND, TTD, TdgClinicalTrial); HLA-DRB1 (PharmGKB) -> CANAKINUMAB
IL1B (inhibitor; ChEMBL) -> CDP-484
IL1B (inhibitor; ChEMBL, TTD); IL1A (inhibitor; ChEMBL, TTD) -> LUTIKIZUMAB
IL1B (negative modulator; ChEMBL, TTD, TdgClinicalTrial) -> GEVOKIZUMAB
IL1R1 (inhibitor; ChEMBL) -> MEDI-8968
IL1R1 (inhibitor; ChEMBL); IL1A (TdgClinicalTrial) -> AMG-108
IL1R2 (TTD) -> GSK-1827771
IL1RAP (inhibitor; ChEMBL); IL1RL2 (inhibitor; ChEMBL) -> IMSIDOLIMAB
IL1RAP (inhibitor; ChEMBL); IL1RL2 (inhibitor; ChEMBL, TTD); IL36R (antibody; GuideToPharmacology) -> SPESOLIMAB
IL1RL1 (inhibitor; ChEMBL); IL1RAP (inhibitor; ChEMBL); IL33 (TTD) -> ASTEGOLIMAB
IL2 (NCI) -> IMIPENEM ANHYDROUS
IL2 (NCI) -> AZIRIDINE
IL2 (NCI) -> CEFEPIME
IL2 (NCI) -> RECOMBINANT TRANSFORMING GROWTH FACTOR-BETA
IL2 (NCI) -> GARLIC EXTRACT
IL2 (NCI) -> DIDEMNIN B
IL2 (NCI) -> RECOMBINANT SOLUBLE HUMAN CD4 PROTEIN
IL2 (NCI) -> CELL DIFFERENTIATING AGENT
IL2 (NCI); CSF2 (NCI) -> TICARCILLIN
IL2 (NCI); CYP1A1 (NCI); GSTA1 (NCI) -> PHYTOCHEMICAL
IL2 (NCI); MAPK14 (NCI) -> MISTLETOE EXTRACT
IL2 (TTD) -> L19-IL-2 fusion protein
IL2 (TTD) -> IL-2/gene-modified lymphocytes
IL2 (TTD) -> LORUKAFUSP ALFA
IL2 (TTD) -> IL-2 XL
IL2 (TTD) -> THYMOCTONAN
IL2 (TTD) -> Medusa IL-2
